# LINC01393

Organism: Homo sapiens
Source: Enrichr library lncHUB lncRNA Co-Expression
Set type: genes whose expression correlates most with the named gene across public RNA-seq samples
Resource: https://amp.pharm.mssm.edu/lnchub/

Genes (100):
- POU6F2 (POU class 6 homeobox 2)
- RUMY4 (RUMY family member 4)
- SNX24 (sorting nexin 24)
- TNFRSF13C (TNF receptor superfamily member 13C)
- KCNQ3 (potassium voltage-gated channel subfamily Q member 3)
- ZDHHC18 (zDHHC palmitoyltransferase 18)
- ZNF385D (zinc finger protein 385D)
- VAX1 (ventral anterior homeobox 1)
- TLE6 (TLE family member 6, subcortical maternal complex member)
- HCRTR2 (hypocretin receptor 2)
- MROH2B (maestro heat like repeat family member 2B)
- RPLP2 (ribosomal protein lateral stalk subunit P2)
- MC4R (melanocortin 4 receptor)
- PTPN9 (protein tyrosine phosphatase non-receptor type 9)
- AP1M2 (adaptor related protein complex 1 subunit mu 2)
- FBN2 (fibrillin 2)
- PXDN (peroxidasin)
- SPACA5 (sperm acrosome associated 5)
- COL9A1 (collagen type IX alpha 1 chain)
- GAS2 (growth arrest specific 2)
- OR5L1 (olfactory receptor family 5 subfamily L member 1)
- NUDT1 (nudix hydrolase 1)
- GGN (gametogenetin)
- SHC4 (SHC adaptor protein 4)
- FBXO24 (F-box protein 24)
- ETS1 (ETS proto-oncogene 1, transcription factor)
- ACSF2 (acyl-CoA synthetase family member 2)
- KCNK18 (potassium two pore domain channel subfamily K member 18)
- PRRG3 (proline rich and Gla domain 3)
- LSM8 (LSM8 homolog, U6 small nuclear RNA associated)
- ZNF182 (zinc finger protein 182)
- TMEM221 (transmembrane protein 221)
- ICOSLG (inducible T cell costimulator ligand)
- SHISAL2A (shisa like 2A)
- ETV5 (ETS variant transcription factor 5)
- TLL2 (tolloid like 2)
- TACR3 (tachykinin receptor 3)
- ANK1 (ankyrin 1)
- MDFIC (MyoD family inhibitor domain containing)
- CD19 (CD19 molecule)
- TECTA (tectorin alpha)
- ETV4 (ETS variant transcription factor 4)
- FGFR1 (fibroblast growth factor receptor 1)
- ADAMTS10 (ADAM metallopeptidase with thrombospondin type 1 motif 10)
- SH2D2A (SH2 domain containing 2A)
- SLC25A41 (solute carrier family 25 member 41)
- PSMC3IP (PSMC3 interacting protein)
- CXCR5 (C-X-C motif chemokine receptor 5)
- FCRL3 (Fc receptor like 3)
- DCC (DCC netrin 1 receptor)
- ARPC5L (actin related protein 2/3 complex subunit 5 like)
- TMEM132C (transmembrane protein 132C)
- SLFN12 (schlafen family member 12)
- ASMT (acetylserotonin O-methyltransferase)
- SVEP1 (sushi, von Willebrand factor type A, EGF and pentraxin domain containing 1)
- SPRED3 (sprouty related EVH1 domain containing 3)
- FAM209B (family with sequence similarity 209 member B)
- BHLHE22 (basic helix-loop-helix family member e22)
- IL2RA (interleukin 2 receptor subunit alpha)
- DTX1 (deltex E3 ubiquitin ligase 1)
- SEM1 (SEM1 26S proteasome subunit)
- RHEBL1 (RHEB like 1)
- SPRY4 (sprouty RTK signaling antagonist 4)
- SOCS1 (suppressor of cytokine signaling 1)
- LSM6 (LSM6 homolog, U6 small nuclear RNA and mRNA degradation associated)
- KAZALD1 (Kazal type serine peptidase inhibitor domain 1)
- SPACA5B (sperm acrosome associated 5B)
- GPR3 (G protein-coupled receptor 3)
- FAM9A (family with sequence similarity 9 member A)
- EBF2 (EBF transcription factor 2)
- IL10 (interleukin 10)
- CDH8 (cadherin 8)
- ZBTB8B (zinc finger and BTB domain containing 8B)
- POLE (DNA polymerase epsilon, catalytic subunit)
- FOXN3 (forkhead box N3)
- EPHA4 (EPH receptor A4)
- H2AB1 (H2A.B variant histone 1)
- RPS19 (ribosomal protein S19)
- RUMY3 (RUMY family member 3)
- PLXDC1 (plexin domain containing 1)
- DMRT1 (doublesex and mab-3 related transcription factor 1)
- HSPA12B (heat shock protein family A (Hsp70) member 12B)
- HCRTR1 (hypocretin receptor 1)
- CAMK1G (calcium/calmodulin dependent protein kinase IG)
- MAPK8IP3 (mitogen-activated protein kinase 8 interacting protein 3)
- BACH2 (BACH transcriptional regulator 2)
- TBX15 (T-box transcription factor 15)
- SHC3 (SHC adaptor protein 3)
- BATF (basic leucine zipper ATF-like transcription factor)
- GJB7 (gap junction protein beta 7)
- FLT4 (fms related receptor tyrosine kinase 4)
- OSBPL11 (oxysterol binding protein like 11)
- DLGAP2 (DLG associated protein 2)
- CLECL1 (C-type lectin like 1)
- CBY2 (chibby family member 2)
- MID1 (midline 1)
- BCL2A1 (BCL2 related protein A1)
- RPL27A (ribosomal protein L27a)
- ASB9 (ankyrin repeat and SOCS box containing 9)
- GRM7 (glutamate metabotropic receptor 7)
